Organism: Rattus norvegicus
Source: Rat Genome Database disease ontology annotations
Evidence codes: ISO sequence orthology

Genes annotated directly (1):
- Il21r (interleukin 21 receptor): ISO from OMIM; ISO from ClinVar PMID:18254984

Disease: immunodeficiency 56
A combined T cell and B cell immunodeficiency characterized by B- and T-cell defects including defective class-switched B cells, low IgG, defective antibody response, and defective T-cell responses to certain antigens, and variable dysfunction of NK cells that has material basis in homozygous or compound heterozygous mutation in the IL21R gene on chromosome 16p12.1.
Identifier: DOID:0111982
Synonyms: combined immunodeficiency due to IL21R deficiency; cryptosporidiosis-chronic cholangitis-liver disease syndrome; IL21R immunodeficiency; IL21R-RELATED CONDITION; IMD56; immunodeficiency type 56
Parent terms: is a autosomal recessive disease; is a combined T cell and B cell immunodeficiency
